Organism: Homo sapiens
Source: Harmonizome dataset CTD Gene-Chemical Interactions
Set type: chemical
Association: gene-chemical associations by manual literature curation
Measurement: association by literature curation

Genes (8):
AHR AR ARNT CDKN1A CYP1A1 CYP1A2 ESR1 SOX4

Gene set: 6-methyl-1,3,8-trichlorodibenzofuran
Link: http://ctdbase.org/detail.go?type=chem&acc=C054923
